Organism: Homo sapiens
Source: Harmonizome dataset COSMIC Cell Line Gene Mutation Profiles
Set type: cell line
Association: gene-cell line associations by mutation of gene in cell line
Measurement: gene mutation by data aggregation

Genes (281):
RASGRP3, FABP12, TSPAN8, ZNF236, ANTXR2, KIF5C, TRRAP, YWHAE, AGA, PIK3CA, TSPEAR, QRICH1, INF2, PCDHB4, GOT1L1, PNKD, BAG6, MUC12, SULF2, ZNF217, JADE3, CRIPAK, ZNF462, RPUSD2, SYTL5,
COL4A3, ZNF23, SPG11, IWS1, GABBR2, PRKD3, SESTD1, TELO2, CCNB3, THOC2, WDR87, EPB41L1, NCKAP5, METAP1, PRAG1, HRNR, EPPK1, ERBIN, LRP1, PTTG2, CDC42BPB, ZNF737, SPEF2, EEF1AKMT3, BNC2,
LPCAT4, TTYH2, SH2D3C, NKX2-8, ZNF92, OR4K14, CAPN8, PCDH7, HELZ2, PCID2, PREX1, KLHL20, SLC12A6, PEG3, PDE10A, ZNF160, KCNH4, BRD4, CYP2A7, OR1Q1, DST, DNAH14, OSMR, FAT1, AMY2A,
PCDH15, TP53, AHNAK, ARID4B, TOP2B, TPD52, SCN2B, ZIC4, NUP155, ITGAL, IL1B, ANK2, WDR13, LAMA2, ARHGEF9, SLC25A2, NEB, TUB, ARHGAP23, VPS54, CELSR2, SNAPC4, POLR3GL, SGCA, RAD21L1,
RPL10L, MYORG, MUC19, GTF2IRD1, SMAD3, MED12L, TRIM51, ZNF546, ELMO3, NCKAP1L, COL17A1, NKRF, SEC23B, PDLIM5, GRIPAP1, DNM3, CHPF, FAH, ITM2C, HK1, FCGBP, FUS, NBEA, TRPM8, NOTCH2,
THADA, PAPSS2, CYLD, TRIML1, MYO1D, PTPN14, BMP5, MERTK, MAP3K14, RYR3, POLR3C, FANCB, EZH2, CD40LG, ARFGEF1, WDR90, KCNQ3, SELE, LTBP4, FTSJ1, RRBP1, CFAP97, NGLY1, PALM2AKAP2, HKDC1,
DAB1, SBF1, PODN, MRGPRX4, ZNF329, SHANK2, ASIC5, ZNF600, FITM1, HAVCR1, DOK4, CYBRD1, MRAS, PLD5, F11, HCFC1, ALOX15B, CDK16, KMT2C, ANKRD30BL, MOCS3, TENM1, CDH23, S100A10, ZNF804B,
ADAMTSL2, FOS, PRR3, SVEP1, OR2A25, YBX1, ALDH1L2, ZNF235, ARHGAP36, STYXL1, PTGIS, PIK3C2B, FBXW2, PCDH9, KRT6A, SKAP2, RELN, MC4R, VEPH1, MTTP, SON, ADGRL3, CACNA1I, PCDHB13, SACS,
NTN5, MYCT1, NAMPTP1, TUT7, SCAF8, WDFY3, MAP3K19, AKR1C4, SP3, TUBGCP6, MAPK9, PCOLCE, CLDN18, AKAP6, EBF3, MROH1, PPL, STAT4, C7, AMER1, MYL6, NDST3, POLR1B, RGPD4, PHB1,
DISC1, AMPD1, ADORA2B, USP21, ZNF835, SMARCD2, TXLNG, KIF1A, NBPF10, PLCL1, PLD2, DLX1, PPIP5K2, WEE2, RPL7L1, GRWD1, SAMD10, TRPM6, KIAA1671, NF1, BICD2, SENP6, SLC22A5, IL9, OR2T34,
SLC23A2, PTPRO, LILRB2, SLC12A8, RACGAP1, EPHA7, OXGR1, SELP, OR10Q1, CRACD, USH2A, TEAD2, KIDINS220, COL14A1, CP, PIK3C3, SYNE1, ZIM2, SH2D2A, DSEL, DZIP1L, RNF149, SLC29A1, TBC1D8, ARK2C,
PAAF1, HLX, SLC6A19, SSC5D, SHROOM2, TFDP1

Set: EFM-192A
